Organism: Mus musculus
Source: PanglaoDB
Organ: Heart
Germ layer: Mesoderm

Other markers (5):
Nefm, Kcnk3, Gjc1, B3gat1, Gja5

Cell type: Purkinje fiber cells
